Gene set: TNKS
Species: Homo sapiens
Database: Enrichr library BioPlex 2017
Set type: proteins that physically interact with the named protein or belong to its complex
Resource: http://bioplex.hms.harvard.edu/

Genes (21):
ZNRD2, RTN2, SH3BP5L, MAPK8IP3, TERF1, TMEM44, RNF166, SLC35A5, TINF2, CELF5, AP2M1, BLZF1, FAM117B, EPN3, KLRG2, CHD1L, CEP170, GMDS, BABAM1, LRP1, HIF1AN
